hsa-miR-211-5p
Homo sapiens, Harmonizome dataset MiRTarBase microRNA Targets

Link: http://mirtarbase.mbc.nctu.edu.tw/php/detail.php?mirtid=MIRT006464
Set type: microRNA
Association: target gene-microRNA associations from low-throughput or high-throughput microRNA targeting studies
Measurement: association by data aggregation

Genes (8):
IL11, RAB22A, KCNMA1, CREB5, CDH5, POU3F2, TCF12, ELOVL6
